# chemical compound accumulation: decreased (alpha-amino acid)

Organism: Saccharomyces cerevisiae S288C
Source: Saccharomyces Genome Database phenotype annotations

Genes whose perturbation gives this phenotype (1):
- PPG1 (putative serine/threonine-protein kinase PPG1): null, classical genetics, glucose-replete | post-diauxic, significant decrease in the steady-state levels of multiple α-amino acids including proline, methion PMID:38452140

Parent terms: is a chemical compound accumulation: decreased
